Gene list: Autoimmune Diseases
Species: Homo sapiens
Database: Enrichr library DisGeNET
Set type: genes associated with a disease
Resource: https://www.disgenet.org

Genes (1059):
GRN, PON3, FHL1, LILRB4, SST, GZMB, PIK3CD, C2, FUCA2, TARDBP, TNFAIP3, CBLL2, ERVK-20, SCO1, C5AR1, GNAO1, IL2RA, S100A8, REL, CFB, MANF, BATF, KRT19, ARMC9, KCNH7,
CD40LG, NR4A3, MPZ, TAB2, PMEL, SLC26A3, GPR35, PPARG, ATP11A, ABCB6, HPX, TSSK1B, HAVCR2, CD226, PTPN2, BAX, ZNF569, IL19, TPO, BLNK, BTNL2, SLC11A1, TNFSF10, IL1B, IL2,
BLK, TIPE2, PLP1, BW61, POLDIP2, GYPA, USO1, CFH, TIPARP, PDLIM2, HLA-DRB3, HLA-G, SSB, MIR146B, RNPC3, DSG3, SHOC2, YTHDF3, LCE3C, PWAR1, CDR3, ITGAL, ENO3, PSIP1, ITK,
KDM6B, PTHLH, SGK1, CD160, LURAP1L-AS1, NT5C1A, PLA2R1, ALCAM, GRAP2, TREX1, TMEM39A, OPN1LW, LTBR, PSMB10, CLEC7A, VDR, ABCD1, PRKDC, ARHGAP26, FAS, F3, PDLIM7, ERVW-1, FKBP1B, COL4A3,
GABPA, UBE2V1, DEFB104B, AIS1, TRBV20OR9-2, LILRB1, ISG20, SNCA, MIR15A, CLEC4A, ZFP36L1, PLAAT4, IL37, NFATC2, CD38, WAS, CD19, SEMA6A, LINC01250, MPIG6B, FNBP1, ARSD, TSC22D3, HSP90B2P, PDCD5,
PECAM1, TLR3, PRKN, LRRK2, IFNA13, ROBO3, HARS2, EGFR, DNASE1L3, TPM3, ITGB1, HGF, HSPD1, NOTCH3, PADI2, DST, PLD4, HNRNPD, NLRP3, MAPK14, RAC2, LOC107984148, MIR29B2, FLVCR1, IL10,
IL13, CENPI, KIF21B, FOXJ1, F8, ANXA5, DNASE1, GPR42, RAG1, TSPAN33, LGALS8, B2M, IL6, PTPN6, FOXP3, RC3H1, IL21-AS1, TNFRSF18, NFKB1, MBP, HRES1, PDX1, DPP4, BCL2, TP53,
TREML4, CSK, ERAP2, IL17A, IL32, SPP1, IL24, ZPBP2, KRT14, PF4, POLR3A, IGHG3, CCL3L1, ITGB6, CDKN1A, TNFRSF4, DEFB104A, IL7R, PEDS1, TNP1, ACP1, ISG15, C1R, CD34, JAZF1,
HNF1A, TGFB3, IDO1, CLEC16A, HDAC3, TLR9, TNFRSF13B, CTLA4, CBLIF, CSF3, IRF3, NOS2, NAA25, AQP4, SLC7A5, SLCO6A1, RAG2, SIRPA, LTA, SERPING1, STAT5B, ANPEP, CAPZB, SH2D1A, PTGS2,
BAK1, CCL21, NOS1, CRYGC, PSMB9, SUMO4, LGI1, HMGCR, ANXA1, HSD3B1, NT5E, HNF4A, ADA, LGALS3BP, GPC3, TNIP1, IFNLR1, IGF2, TXN, GRIN2A, GCK, ATF7IP, ADCY7, LGALS1, LRP1,
ROCK2, TPP2, CXCR3, SH2B2, CCL5, TNFSF13, TGFB1, CD14, AIMP2, FCRL3, CCR5, CNR2, C4BPB, HLA-DRB6, ASS1, IL21R, SIRT1-AS, PEDS1-UBE2V1, MT-ATP6, COX5A, MIR424, PXK, IKZF4, PRL, COL1A1,
TYRP1, RPL23, COTL1, GGT2P, PSMD4, TNFSF13B, ANKRD55, ATN1, CR1, WG, F5, IKZF3, UBE2L3, PLCG2, NCF2, MYO9B, PLD1, LCE3B, MYD88, LMNA, RREB1, SSTR4, MIR20A, DEXI, CD2,
TRAF3IP2, RAPSN, CRYGEP, CSF2, FASLG, CYP27B1, TGM2, MT-ATP8, HLA-DOA, SH2B3, P2RY11, TNFSF9, CELSR3, FCGR3A, ADM, HLA-DQA1, CD47, NFAT5, PDGFRA, HLA-C, FLI1, CEACAM5, IL22, ATP6AP2, LCK,
HLA-DQB1, SIX5, HLA-DPB1, MIR499A, PRDM1, DONSON, IL23A, DECR1, PSTPIP1, S100A9, CD274, HMGN1, CDR2, TNFRSF12A, IL20, RTL1, CCR6, TSC2, PKP3, ENTPD1, ST14, TNFRSF1A, MIR125A, PCBP4, GGTLC5P,
VIP, EFEMP2, CD22, PDE8B, DHX16, PTPA, PLG, INSM2, TYR, SOCS4, EIF4E, TNFSF14, MSC, MEFV, LILRB2, F2R, CD44, IGFBP3, NECTIN1, GRM3, ZNF629, HCST, MIR17, TGFB2, TBC1D9,
DSTN, HNRNPA1P10, LACC1, RASGRP1, SERPINH1, VAC14, MCAM, AICDA, IL33, SIAE, ARSL, PKN2, DEFB4A, IFI16, HELZ2, PRKCD, LRP2, IL16, PRSS16, TLR8, MIF-AS1, TNFRSF8, ADAR, E2F2, SERPINA1,
CCR7, CRTC2, TG, BACH2, BTG3, KIR3DL2, CNTN2, STIM1, TRAC, CXCR4, ACKR3, ICAM1, AIRE, SDS, TNFSF12, AMPH, HLA-DQA2, FCN2, RUNX1, CXCL12, FLG, TNFRSF11B, ABCB1, IL21, ZFP36,
ETS1, REG1A, SP100, GGTLC3, HSP90B1, LIF, IRF1, PARG, CAV1, CXCL13, SH3BP4, MIR29B1, CRYAA, IFIH1, IL2RG, CBFA2T2, FOXO1, IL17F, LSM2, AKT1, DEK, OTULIN, RPA2, TIMD4, CGAS,
PIK3CG, CD70, ADAM17, HMOX1, CD40, LOC102723407, EGR1, MMP1, ERBB3, RIPK2, LILRA3, DBP, TNFRSF13C, PNO1, TCHP, VAV1, INS, KLRB1, EXT1, EPHA4, SSRP1, CD3E, DEFB103B, VPREB1, CIITA,
SLC22A4, HRH4, RBM45, NCAM1, MIR93, KIR3DL1, ERAP1, PTPN22, CCL4L1, CALCA, PIM1, S1PR1, UTS2, SLC52A2, F9, ORAI1, CXCR2, IGF2-AS, MALT1, CXCL5, C3, CD36, RAD51B, CD84, CUZD1,
POMC, C4BPA, ABO, C4B_2, SLAMF6, DSG1, HSPA9, MUC1, IL17C, ENO1, HRH2, SOCS1, CDKN2A, ITPA, MIR22, AIF1, APOA1, MECP2, TNFRSF25, DELEC1, NLRP1, FOXD3, GMPS, CD276, MAN2A1,
IL18R1, CD69, APOH, MPO, TOB1, ADRB2, MOG, DUSP1, AFP, CCL2, ERVK-18, PHGDH, GFAP, IL2RB, HSP90AA1, YBX1, NOD2, LOC105379528, IRF8, PRKCQ, EBI3, PRTN3, ADAM10, ZNF253, BANK1,
MIR142, IL12B, MIR20B, NUDT11, CERT1, CSF3R, HLA-B, NLRP5, ANKFN1, CNTRL, MIR146A, MBL2, NCF1, RBP3, MTOR, CCN2, C20orf181, TLR5, NXF1, CD46, TMED1, ARHGEF28, TGFBR1, XRCC1, LPA,
MIR148A, FCGRT, SEMA3A, PAG1, ITGB2, MRC1, MYDGF, SLC5A5, KCNA3, DOCK8, SMOC2, HIVEP3, NR1I2, HLA-DRB9, LTB, PIGA, IL22RA2, ACKR1, IFNL2, HLA-DRB4, GAD1, USP4, HSPA1B, GGTLC4P, IRF6,
COX8A, SOD1, TRAF3, GSTT1, ICA1, PTCH1, MBTPS1, FCGR2B, IFNB1, ERV3-1, STAT5A, FCGR3B, PSME1, RORC, SEC14L2, TLR4, KTN1, IGFALS, TNFSF4, CD244, HLA-DQB2, AHR, IL7, KCNK5, ZBTB16,
KIAA0319L, HSPA4, PIK3R1, DCXR, NOD1, FGFR3, INS-IGF2, ZNF763, LOC390714, GRIA3, MIR326, STAT6, TLX1, ESR1, PADI4, HPRT1, SPARC, MTHFR, CLOCK, SLC30A10, GIMAP5, MYH9, POTEF, IRF2, SLAMF1,
STYX, TNFRSF11A, CXCL1, KLRC4-KLRK1, ERBB2, MAPK1, PTPRM, TET1, DKK3, CD24, HSPB8, TNFSF15, PTPN1, MLANA, BW54, NR0B2, CD83, SOAT1, FMR1, VEGFA, CD58, C3AR1, MIR17HG, FLT3LG, FCGR1A,
KRAS, MS4A1, GGT1, TLR7, CR2, LOC105369230, STK17B, IFIT3, RA19, LPAR2, NCR3, PIK3CB, AZI2, SEMA4D, HVCN1, FBL, GNE, GSDMB, MYOZ2, NRP1, PML, PVR, SRRM2, BW35, CELA1,
CD52, IFNAR1, LAIR1, ABCC1, ANP32B, IDDM8, IL9, ICOS, TPI1, MTR, IL27, LMNB2, FST, SAA1, TNFRSF6B, IL1A, C1S, CD28, NRAS, CAMP, NFATC1, WLS, CRP, NFE2L2, RPS19,
MAP4K1, GZMK, CASP10, CXCR6, CD1D, LGALS9, NR2F6, DICER1, SMAD3, FCGR2C, GADD45A, HP, HLA-DRA, TIRAP, IRF5, IL6ST, PTBP1, BLTP1, PGF, APCS, FCGR2A, ZAP70, S100B, S100A1, JAK3,
PRH2, NUDT10, LRR1, ZFAT, SLC1A5, MERTK, LRBA, MARK2, CXCL8, SS18L1, TIMELESS, CPOX, MIR21, KIR3DS1, FLT3, ITCH, GPNMB, KIF5A, MARCKSL1, ARHGEF5, CD72, SAMD9, LEP, HLA-DRB1, MMP9,
ACE, CAMK4, RIGI, IRF7, TBX21, FUT2, TRAF5, MST1, BPIFB1, HLA-A, MAP4K3, IER3, IL18, FEN1, RBMS3, HARS1, STAT4, RFX1, SGSM3, GEM, TGFBI, RNF19A, KLK3, ABR, SLC3A2,
HSPA1A, TNPO3, TBK1, TPMT, FLII, TH, AIM2, COPD, CASQ2, DUSP22, EZH2, MUL1, APOE, HLP, EIF3K, IFNG, NFIL3, BCL6, AGER, C4B, TALDO1, TP63, UBASH3A, IL6R, HPGDS,
HPSE, BRS3, TRIM22, CCR3, RAB4A, ABCA7, CD5L, IGF1, FUT1, TNFRSF1B, DGCR2, TSSK2, TCF4, DNM2, COL17A1, HMGB1, DEFB1, SIRT1, UBTF, ATG16L1, MDM2, PSMA6, CD53, RUNX3, TOP1,
HSPE1, TLR2, ITGAM, SOD2, ZC3H12A, SOX13, IL23R, TRIM21, DNER, ACP5, SELL, CD59, TTN, CBLB, MIF, B3GNT2, BCR, CREBBP, HSPA14, EOMES, MT-CO2, ACAN, ATXN2, PTPRC, CD27,
MYOM2, PRF1, KLRK1, ADRA2B, DDX46, HCRT, CASR, CARD9, GAL, PSMB8, HAVCR1, CD247, ITGAX, JAK1, LINC01193, LPL, TNF, BTLA, TYK2, STAT3, IKZF1, EPHB2, CREM, CILP, ST2,
NR3C1, NR3C2, STIM2, CRYBB2, VAV3, VTCN1, S1PR2, STK3, CDKN2D, VIM, FOXO3, ZNF436, TERT, CDC42EP1, ADGRL2, GSTK1, SOCS5, CD86, CENPB, CEACAM1, PARP1, BACH1, SAMHD1, MIR155, GAD2,
GSN, C1GALT1C1, HRH1, TYRO3, TRAF6, TNFRSF9, CRB1, SIGIRR, KDR, DPT, EEF1A2, TAGAP, PNP, LYZ, MIR150, CRK, IL17B, ORMDL3, LINC01194, PIK3CA, PDCD1LG2, MFGE8, GPR174, RPL17, CALR,
BMP2, WFS1, DNASE2, SLC30A8, GLUL, DEFB4B, TSFM, COPA, RO60, ETV5, PSMD13, BTK, MAG, IL15, FCRL2, DCT, TRAF1, C1GALT1, HLA-DOB, FKBP1A, IGHV3-69-1, MAVS, PDCD1, FLNB, THM,
TSHR, RAPH1, STAT1, HLA-E, CD55, IL4, TNFSF11, DNMT1, RTCA, DCC, ACAD8, COL9A3, IL33R, SUOX, SELPLG, ACP3, CYP21A2, C4A, CD200, SPATA2, PTPRN, STING1, IGHV3OR16-7, CARINH, GTF2B,
NCF4, GCA, NFKBIL1, TYROBP, LGR4, ADRA1A, CXCL10, TEC, GBP1, ZNF410, BIRC3, IL17D, PRRT2, ZMIZ1, IFN1@, USP18, MON2, SERPINE1, PTEN, HRH3, NR4A2, PPARD, CYBB, LURAP1L, SAA@,
SERPINB3, IFNA1, HNRNPL, KAT5, YME1L1, IL1RN, CCN1, GSTM1, EGR2, EDNRA, IL20RB, CD80, SUGP1, CYP2B6, JAK2, IDDM6, PTX3, TET2, KRT20, LRPPRC, AHSA1, TNFRSF14, HT, CYP24A1, ADAMTS13,
HDAC9, HNRNPA1, JAG1, WIPF1, DEFB103A, ATXN2L, CCR2, AR, TIMP1
